# lung (part 5 of 5)

Organism: Sus scrofa
Source: TISSUES (Jensen lab), experiments channel; confidence from 1 to 5
Aspect: BrendaTissueOBO

One of the usually paired compound saccular thoracic organs that constitute the basic respiratory organ of air-breathing vertebrates.

Genes annotated directly: confidence 0, Aarhus | confidence 1, Array, continued:
- AHNAK2 (AHNAK nucleoprotein 2)
- ALAS2 (5'-aminolevulinate synthase 2)
- AMMECR1 (AMMECR nuclear protein 1)
- ANKRD9 (ankyrin repeat domain 9)
- ASCC2 (activating signal cointegrator 1 complex subunit 2)
- ATP6V0A4 (ATPase H+ transporting V0 subunit a4)
- BCL11B (BCL11 transcription factor B)
- BRI3BP (BRI3 binding protein)
- CAP2 (cyclase associated actin cytoskeleton regulatory protein 2)
- CDKL5 (cyclin dependent kinase like 5)
- CENPI (centromere protein I)
- CEP41 (centrosomal protein 41)
- CNKSR2 (connector enhancer of kinase suppressor of Ras 2)
- CPEB3 (cytoplasmic polyadenylation element binding protein 3)
- CRTAC1 (cartilage acidic protein 1)
- FGD1 (FYVE, RhoGEF and PH domain containing 1)
- GAN (gigaxonin)
- GPRASP3 (G protein-coupled receptor associated sorting protein family member 3)
- HDAC6 (histone deacetylase 6)
- IPO13 (importin 13)
- LBP (lipopolysaccharide binding protein)
- LRRC20 (leucine rich repeat containing 20)
- MBTPS2 (membrane bound transcription factor peptidase, site 2)
- NFKB1 (nuclear factor kappa B subunit 1)
- NHSL2 (NHS like 2)
- NKRF (NFKB repressing factor)
- NOL12 (nucleolar protein 12)
- NPTX1 (neuronal pentraxin 1)
- NR1D1 (nuclear receptor subfamily 1 group D member 1)
- OCRL (OCRL inositol polyphosphate-5-phosphatase)
- OPHN1 (oligophrenin 1)
- OSCAR (osteoclast associated Ig-like receptor)
- PDE3A (phosphodiesterase 3A)
- PEG3 (paternally expressed 3)
- PPIF (peptidylprolyl isomerase F)
- RBM41 (RNA binding motif protein 41)
- REPS2 (RALBP1 associated Eps domain containing 2)
- RUNX3 (RUNX family transcription factor 3)
- SEMA5A (semaphorin 5A)
- SLC2A8 (solute carrier family 2 member 8)
- SLC38A5 (solute carrier family 38 member 5)
- SLC7A2 (solute carrier family 7 member 2)
- SLITRK2 (SLIT and NTRK like family member 2)
- SYNE4 (spectrin repeat containing nuclear envelope family member 4)
- TENM1 (teneurin transmembrane protein 1)
- THSD4 (thrombospondin type 1 domain containing 4)
- TM4SF18 (transmembrane 4 L six family member 18)
- TMLHE (trimethyllysine hydroxylase, epsilon)
- TOX3 (TOX high mobility group box family member 3)
- XK (X-linked Kx blood group antigen, Kell and VPS13A binding protein)
- XPNPEP3 (X-prolyl aminopeptidase 3)
- ZNF142 (zinc finger protein 142)
- ZNF449 (zinc finger protein 449)
- ZNF674 (zinc finger protein 674)

Genes annotated directly: confidence 1, Aarhus (79):
- A0A287ANG8_PIG
- ARX (aristaless related homeobox)
- B3GNT2 (UDP-GlcNAc:betaGal beta-1,3-N-acetylglucosaminyltransferase 2)
- BRCC3 (BRCA1/BRCA2-containing complex subunit 3)
- C19orf71
- CCP110 (centriolar coiled-coil protein 110)
- CDH2 (cadherin 2)
- CHST7 (carbohydrate sulfotransferase 7)
- CRABP2 (cellular retinoic acid binding protein 2)
- CRISP3 (cysteine-rich secretory protein 3)
- CXCL8 (C-X-C motif chemokine ligand 8)
- CXorf56
- DDB2 (damage specific DNA binding protein 2)
- DLG3 (discs large MAGUK scaffold protein 3)
- DMD (dystrophin)
- DPH1 (diphthamide biosynthesis 1)
- DPYS (dihydropyrimidinase)
- DUOXA1 (dual oxidase maturation factor 1)
- EIF2S3 (eukaryotic translation initiation factor 2 subunit gamma)
- F1RQ46_PIG
- F1RUF1_PIG
- F1SBB9_PIG
- F1SF34_PIG
- FAM50A (family with sequence similarity 50 member A)
- FOSL1 (FOS like 1, AP-1 transcription factor subunit)
- GAPT (GRB2 binding adaptor protein, transmembrane)
- GEMIN8 (gem nuclear organelle associated protein 8)
- GPKOW (G-patch domain and KOW motifs)
- GPR34 (G protein-coupled receptor 34)
- H2BE1
- HTATSF1 (HIV-1 Tat specific factor 1)
- I3L6E6_PIG
- I3LCL5_PIG
- I3LQC1_PIG
- I3LV77_PIG
- IL13RA2 (interleukin 13 receptor subunit alpha 2)
- IQSEC2 (IQ motif and Sec7 domain ArfGEF 2)
- KLF10 (KLF transcription factor 10)
- LAGE3 (L antigen family member 3)
- LNX1 (ligand of numb-protein X 1)
- LOC100516420 (adhesion G protein-coupled receptor E2)
- LOC100625207 (ubiquitin carboxyl-terminal hydrolase 9X)
- LTB4R2 (leukotriene B4 receptor 2)
- LYRM7 (LYR motif containing 7)
- MAGEH1 (MAGE family member H1)
- MAGIX (MAGI family member, X-linked)
- MYH7 (myosin heavy chain 7)
- NOP56 (NOP56 ribonucleoprotein)
- PBDC1 (polysaccharide biosynthesis domain containing 1)
- PIM2 (Pim-2 proto-oncogene, serine/threonine kinase)
- PIN4 (peptidylprolyl cis/trans isomerase, NIMA-interacting 4)
- POLA1 (DNA polymerase alpha 1, catalytic subunit)
- PORCN (porcupine O-acyltransferase)
- RHBDL3 (rhomboid like 3)
- RNF113A (ring finger protein 113A)
- RP2 (RP2 activator of ARL3 GTPase)
- RPGR (retinitis pigmentosa GTPase regulator)
- S100A16 (S100 calcium binding protein A16)
- SEC22B (SEC22 homolog B, vesicle trafficking protein)
- SEPTIN6 (septin 6)
- SERINC4 (serine incorporator 4)
- SFT2D3 (SFT2 domain containing 3)
- SHROOM4 (shroom family member 4)
- SLC25A14 (solute carrier family 25 member 14)
- STARD6 (StAR related lipid transfer domain containing 6)
- SYCP3 (synaptonemal complex protein 3)
- TBC1D25 (TBC1 domain family member 25)
- TCEAL1 (transcription elongation factor A like 1)
- TIMM17B (translocase of inner mitochondrial membrane 17B)
- TIMM8A (translocase of inner mitochondrial membrane 8A)
- TMEM35A (transmembrane protein 35A)
- TMSB15C (thymosin beta 15C)
- TNFRSF9 (TNF receptor superfamily member 9)
- TRIM32 (tripartite motif containing 32)
- TSPAN7 (tetraspanin 7)
- VMO1 (vitelline membrane outer layer 1 homolog)
- ZFX (zinc finger protein X-linked)
- ZNF470 (zinc finger protein 470)
- ZRSR2 (zinc finger CCCH-type, RNA binding motif and serine/arginine rich 2)

Genes annotated directly: confidence 2, Array (28):
LCLAT1, MIR328, CNGB1, ZNF644, H2AC21, ZBTB20, GSC2, SLC40A1, ssc-miR-499-5p, GGN, LOC102164863, VAMP7, ssc-miR-181d-5p, GOLGA7, PDCD1LG2, ZAR1, HACD2, ATP5MC2, LOC100154071, PCK1, SETBP1, ssc-miR-202-5p, BCL2L11, GABARAP, SH3BGRL,
ITPA, LOC100515554, LOC100158121-2

Genes annotated directly: confidence 3, Aarhus; FAANG | confidence 2, Array (21):
- FTL (ferritin light chain)
- C1QC (complement C1q C chain)
- UBB (ubiquitin B)
- RPL6 (ribosomal protein L6)
- MGP (matrix Gla protein)
- RPS27 (ribosomal protein S27)
- RPL5 (ribosomal protein L5)
- RAMP2 (receptor activity modifying protein 2)
- SLA-2 (swine leukocyte antigen complex, class I, member 2)
- GAPDH (glyceraldehyde-3-phosphate dehydrogenase)
- ACTG1 (actin gamma 1)
- SLA-DQA (swine leukocyte antigen complex, class II, DQ alpha)
- AGER (advanced glycosylation end-product specific receptor)
- CST3 (cystatin C)
- SLPI (secretory leukocyte peptidase inhibitor)
- RPL19 (ribosomal protein L19)
- HOPX (HOP homeobox)
- RPL8 (ribosomal protein L8)
- C1QA (complement C1q A chain)
- RPS24 (ribosomal protein S24)
- RPS9 (ribosomal protein S9)

Genes annotated directly: confidence 3, Aarhus; FAANG | confidence 1, Array (15):
MARCO RPS25 RPS7 RPL13A RPS8 RPS18 RPLP1 EEF2 S100A10 CD63 PFN1 A0A5G2QBT0_PIG RPL10A RPL24 RPL34

Genes annotated directly: confidence 1, Array; FAANG (125):
ABHD12, ACBD3, ACP5, ADGRE4, AGPAT3, AHCYL1, AKAP10, AKTIP, ALKBH5, ALS2, ANAPC2, ANAPC4, ANKLE2, ANKRD10, ARHGAP17, ARSL, ATG5, ATP8B1, BAG5, C1QTNF1, C2CD5, CCDC127, CCDC17, CD276, CD37,
CEP20, CEP95, CIAO2B, CIC, CKB, CMBL, CNIH1, COG4, CSF1, CSF3R, CWC25, DACT1, DAG1, DDX47, DMPK, DNALI1, DPP7, DPP9, DTNA, DUSP16, EGFR, ELP3, ENTPD6, FIBIN, FIP1L1,
FOXJ3, GFUS, GID8, GNL2, GPR107, GSPT1, HERC6, HMGXB4, INF2, ISG15, KDM4A, LAMTOR5, LANCL2, LOC100515348, LOC100620339, LRP10, LRRC45, LZIC, MARF1, MAU2, MCTP2, MEST, MNAT1, MTMR9, NAPG,
NASP, NR4A3, NUDT21, OGFOD1, PCGF2, PDCD11, PGS1, PRELID3B, PRMT2, PRMT5, PRPF6, PSKH1, RAB11FIP1, RARRES2, RBM22, RBM4B, RNASEH2B, RNF115, RPA3, RSL1D1, SEMA7A, SH3YL1, SLC30A3, SLC35B2, SOCS3,
SSBP4, ST3GAL2, STX18, TAOK2, THOC1, TMEM135, TNRC6A, TNRC6C, TRADD, TRDMT1, TXNDC5, TYMS, UBXN7, UPP1, USP1, VAC14, VAPA, VPS35L, WWC1, WWP2, ZBTB43, ZC3H7A, ZCCHC24, ZMYM2, ZNF436

Genes annotated directly: confidence 1, Aarhus; Array (103):
- ABCA9 (ATP binding cassette subfamily A member 9)
- ALG13 (ALG13 UDP-N-acetylglucosaminyltransferase subunit)
- AMOT (angiomotin)
- AP1S2 (adaptor related protein complex 1 subunit sigma 2)
- ARHGAP6 (Rho GTPase activating protein 6)
- ARHGEF6 (Rac/Cdc42 guanine nucleotide exchange factor 6)
- ARMCX2 (armadillo repeat containing X-linked 2)
- ATP11C (ATPase phospholipid transporting 11C)
- ATP7A (ATPase copper transporting alpha)
- BCLAF3 (BCLAF1 and THRAP3 family member 3)
- BCOR (BCL6 corepressor)
- CAMK1D (calcium/calmodulin dependent protein kinase ID)
- CASK (calcium/calmodulin dependent serine protein kinase)
- CD99L2 (CD99 molecule like 2)
- CHIC1 (cysteine rich hydrophobic domain 1)
- CHM (CHM Rab escort protein)
- CITED1 (Cbp/p300 interacting transactivator with Glu/Asp rich carboxy-terminal domain 1)
- CLIC2 (chloride intracellular channel 2)
- CTPS2 (CTP synthase 2)
- CXorf21
- CYP7B1 (cytochrome P450 family 7 subfamily B member 1)
- DIPK2B (divergent protein kinase domain 2B)
- DKC1 (dyskerin pseudouridine synthase 1)
- DUSP12 (dual specificity phosphatase 12)
- EGLN3 (egl-9 family hypoxia inducible factor 3)
- ELF4 (E74 like ETS transcription factor 4)
- EXO5 (exonuclease 5)
- F8 (coagulation factor VIII)
- FAM199X (family with sequence similarity 199, X-linked)
- FAXC (failed axon connections homolog, metaxin like GST domain containing)
- GK (glycerol kinase)
- GNL3L (G protein nucleolar 3 like)
- GON4L (gon-4 like)
- GP1BB (glycoprotein Ib platelet subunit beta)
- GRIPAP1 (GRIP1 associated protein 1)
- HCCS (holocytochrome c synthase)
- HSPB6 (heat shock protein family B (small) member 6)
- INTS6L (integrator complex subunit 6 like)
- IRAK1 (interleukin 1 receptor associated kinase 1)
- JADE3 (jade family PHD finger 3)
- KCNE5 (potassium voltage-gated channel subfamily E regulatory subunit 5)
- KDM5C (lysine demethylase 5C)
- KDM6A (lysine demethylase 6A)
- KLHDC10 (kelch domain containing 10)
- LAS1L (LAS1 like ribosome biogenesis factor)
- LOC100624329 (zinc finger X-chromosomal protein)
- LOC110257935
- LOC110258620 (zinc finger X-linked protein ZXDB)
- LONRF3 (LON peptidase N-terminal domain and ring finger 3)
- MAMLD1 (mastermind like domain containing 1)
- MED14 (mediator complex subunit 14)
- MID2 (midline 2)
- MOSPD1 (motile sperm domain containing 1)
- MOSPD2 (motile sperm domain containing 2)
- MTM1 (myotubularin 1)
- MTMR1 (myotubularin related protein 1)
- NALF2 (NALCN channel auxiliary factor 2)
- NSDHL (NAD(P) dependent 3-beta-hydroxysteroid dehydrogenase NSDHL)
- NUDT7 (nudix hydrolase 7)
- NXT2 (nuclear transport factor 2 like export factor 2)
- OFD1 (OFD1 centriole and centriolar satellite protein)
- PABIR2 (PABIR family member 2)
- PCDH19 (protocadherin 19)
- PCSK1N (proprotein convertase subtilisin/kexin type 1 inhibitor)
- PDK3 (pyruvate dehydrogenase kinase 3)
- PHF8 (PHD finger protein 8)
- PHKA2 (phosphorylase kinase regulatory subunit alpha 2)
- PIGA (phosphatidylinositol glycan anchor biosynthesis class A)
- PKIB (cAMP-dependent protein kinase inhibitor beta)
- PPP1R3C (protein phosphatase 1 regulatory subunit 3C)
- PRPS2 (phosphoribosyl pyrophosphate synthetase 2)
- PSMD10 (proteasome 26S subunit, non-ATPase 10)
- PWWP3B (PWWP domain containing 3B)
- RAB9A (RAB9A, member RAS oncogene family)
- RAP2C (RAP2C, member of RAS oncogene family)
- RNF181 (ring finger protein 181)
- SLC10A3 (solute carrier family 10 member 3)
- SLC25A43 (solute carrier family 25 member 43)
- SLC6A8 (solute carrier family 6 member 8)
- SLC9A6 (solute carrier family 9 member A6)
- SMARCA1 (SWI/SNF related, matrix associated, actin dependent regulator of chromatin, subfamily a, member 1)
- SRPX (sushi repeat containing protein X-linked)
- STK26 (serine/threonine kinase 26)
- TAB3 (TGF-beta activated kinase 1 (MAP3K7) binding protein 3)
- TBC1D8B (TBC1 domain family member 8B)
- TCEANC (transcription elongation factor A N-terminal and central domain containing)
- TFE3 (transcription factor binding to IGHM enhancer 3)
- TLR8 (toll like receptor 8)
- TMEM185A (transmembrane protein 185A)
- TMEM209 (transmembrane protein 209)
- TREM1 (triggering receptor expressed on myeloid cells 1)
- TSPYL2 (TSPY like 2)
- TXLNG (taxilin gamma)
- UBE2A (ubiquitin conjugating enzyme E2 A)
- UPF3B (UPF3B regulator of nonsense mediated mRNA decay)
- UPRT (uracil phosphoribosyltransferase homolog)
- VEGFD (vascular endothelial growth factor D)
- VMA21 (vacuolar ATPase assembly factor VMA21)
- WDR13 (WD repeat domain 13)
- XPNPEP2 (X-prolyl aminopeptidase 2)
- ZBTB33 (zinc finger and BTB domain containing 33)
- ZDHHC9 (zinc finger DHHC-type palmitoyltransferase 9)
- ZNF280C (zinc finger protein 280C)

Genes annotated directly: confidence 2, Aarhus; FAANG | confidence 3, Array (23):
- APP (amyloid beta precursor protein)
- ARPC2 (actin related protein 2/3 complex subunit 2)
- CALCRL (calcitonin receptor like receptor)
- CD47 (CD47 molecule)
- CLDN18 (claudin 18)
- DDX39B (DExD-box helicase 39B)
- EIF4H (eukaryotic translation initiation factor 4H)
- FKBP1A (FKBP prolyl isomerase 1A)
- FN1 (fibronectin 1)
- HSPA8 (heat shock protein family A (Hsp70) member 8)
- JAK1 (Janus kinase 1)
- LGMN (legumain)
- MACF1 (microtubule actin crosslinking factor 1)
- NUDT3 (nudix hydrolase 3)
- SDCBP (syndecan binding protein)
- SDHB (succinate dehydrogenase complex iron sulfur subunit B)
- SLA-DMA (swine leukocyte antigen complex, class II, DM alpha)
- SLC34A2 (solute carrier family 34 member 2)
- SON (SON DNA and RNA binding protein)
- SPARCL1 (SPARC like 1)
- SSR2 (signal sequence receptor subunit 2)
- TMEM59 (transmembrane protein 59)
- YWHAB (tyrosine 3-monooxygenase/tryptophan 5-monooxygenase activation protein beta)

Genes annotated directly: confidence 3, Aarhus | confidence 1, Array (4):
F1RNZ2_PIG F1S4M2_PIG RPL39 TRAPPC9

Genes annotated directly: confidence 1, Aarhus | confidence 0, Array (65):
CSTF2 TSPAN6 NDUFB11 LOC100521877 PPEF1 BIVM MTCP1 SLC16A11 CCDC22 PRPS1 AIFM1 FTSJ1 CCNQ BEX1 ABCD1 ZUP1 SPOCK1 ZNF185 TREX2 COL4A6 CLTRN GSPT2 C15H2orf69 PHYKPL NXPH2
SMC2 SH2D1A ENOX2 FAM3A APEX2 TGS1 IMP4 CXorf38 CCDC120 TRAPPC2B UTP14A PCSK9 MMGT1 CDC20 ZNF79 KLHL13 WDR45 SLC35A2 I3LQ36_PIG BEX3 F1RYH2_PIG LOC100520992 C1GALT1C1 GPR82 NKAP
STARD8 APLP1 TMEM170B COL4A5 LOC110255204 GPC4 PIR APOOL SHROOM2 RAI2 EBP PJA1 PDZD11 SASH3 CLC

Genes annotated directly: confidence 1, Aarhus | confidence 2, FAANG (33):
IER3, RTN1, SENP6, CPT1A, MRPL30, NDUFB3, LOC110259374, SMIM14, C9orf78, PDCD10, PITHD1, RCN1, FAM167B, CCNYL1, KIAA1191, MED4, CYCS, PAIP1, SH3GL1, F3, CDV3, LOC100520401, NDUFS3, CFAP126, ERF,
JAK3, MTCH2, RESF1, NUCB2, COX19, MRPL42, LY96, CDC42EP1

Genes annotated directly: confidence 2, Aarhus | confidence 0, Array (14):
ARHGAP4 BCAP31 GJB1 IKBKG MID1IP1 NDUFA1 PRDX4 RENBP RPL10L SMS SSR4 TSR2 USP11 UXT

Genes annotated directly: confidence 3, Aarhus | confidence 2, Array; FAANG (14):
SLA-11, SERP1, NPC2, CLU, NACA, PSAP, RPS5, SELENOP, RPL36AL, C3, EEF1B2, CTSS, TIMP3, SLA-DQB1

Genes annotated directly: confidence 3, Aarhus | confidence 2, FAANG (6):
- EEF1G (eukaryotic translation elongation factor 1 gamma)
- OAZ1 (ornithine decarboxylase antizyme 1)
- RPL13 (ribosomal protein L13)
- RPL30 (ribosomal protein L30)
- RPS16 (ribosomal protein S16)
- SMIM7 (small integral membrane protein 7)

Genes annotated directly: confidence 2, Aarhus | confidence 1, FAANG (90):
- A0A286ZMY0_PIG
- AAMDC (adipogenesis associated Mth938 domain containing)
- ACTA1 (actin alpha 1, skeletal muscle)
- AGRN (agrin)
- AIP (aryl hydrocarbon receptor interacting protein)
- ALDH7A1 (aldehyde dehydrogenase 7 family member A1)
- AP2A2 (adaptor related protein complex 2 subunit alpha 2)
- ARHGEF18 (Rho/Rac guanine nucleotide exchange factor 18)
- B3GNT3 (UDP-GlcNAc:betaGal beta-1,3-N-acetylglucosaminyltransferase 3)
- BET1L (Bet1 golgi vesicular membrane trafficking protein like)
- C2H1orf35 (chromosome 2 C1orf35 homolog)
- C5AR1 (complement C5a receptor 1)
- C5H12orf57 (chromosome 5 C12orf57 homolog)
- CA8 (carbonic anhydrase 8)
- CASP1 (caspase 1)
- CCDC85B (coiled-coil domain containing 85B)
- CCDC9B (coiled-coil domain containing 9B)
- CCND1 (cyclin D1)
- CD300C (CD300c molecule)
- CDC42SE2 (CDC42 small effector 2)
- CHIA (chitinase acidic)
- CHID1 (chitinase domain containing 1)
- COPB1 (COPI coat complex subunit beta 1)
- DUT (deoxyuridine triphosphatase)
- EHBP1L1 (EH domain binding protein 1 like 1)
- ELOF1 (elongation factor 1)
- ERICH2 (glutamate rich 2)
- F1SQI2_PIG
- FASN (fatty acid synthase)
- FERMT3 (FERM domain containing kindlin 3)
- FOSL2 (FOS like 2, AP-1 transcription factor subunit)
- G0S2 (G0/G1 switch 2)
- GATD3 (glutamine amidotransferase class 1 domain containing 3)
- GPM6A (glycoprotein M6A)
- GTF2F1 (general transcription factor IIF subunit 1)
- HAGH (hydroxyacylglutathione hydrolase)
- HSPA4 (heat shock protein family A (Hsp70) member 4)
- INO80B (INO80 complex subunit B)
- IPO7 (importin 7)
- ISOC1 (isochorismatase domain containing 1)
- KANK3 (KN motif and ankyrin repeat domains 3)
- LFNG (LFNG O-fucosylpeptide 3-beta-N-acetylglucosaminyltransferase)
- LIAT1 (ligand of ATE1)
- LOC100519098 (sterile alpha motif domain-containing protein 9)
- LOC102160313 (T cell receptor delta constant)
- METRNL (meteorin like, glial cell differentiation regulator)
- MEX3D (mex-3 RNA binding family member D)
- MICOS13 (mitochondrial contact site and cristae organizing system subunit 13)
- MRPL54 (mitochondrial ribosomal protein L54)
- MT-2B (metallothionein-2A)
- MYO9B (myosin IXB)
- NAXD (NAD(P)HX dehydratase)
- NDUFV1 (NADH:ubiquinone oxidoreductase core subunit V1)
- NFU1 (NFU1 iron-sulfur cluster scaffold)
- NPNT (nephronectin)
- OCLN (occludin)
- OTUB1 (OTU deubiquitinase, ubiquitin aldehyde binding 1)
- PAM16 (presequence translocase associated motor 16)
- PDK2 (pyruvate dehydrogenase kinase 2)
- PET100 (PET100 cytochrome c oxidase chaperone)
- PNN (pinin, desmosome associated protein)
- POLR2D (RNA polymerase II subunit D)
- PRKCD (protein kinase C delta)
- PTPA (protein phosphatase 2 phosphatase activator)
- RAB24 (RAB24, member RAS oncogene family)
- RAP1B (RAP1B, member of RAS oncogene family)
- RELA (RELA proto-oncogene, NF-kB subunit)
- REX1BD (required for excision 1-B domain containing)
- RIN2 (Ras and Rab interactor 2)
- RPIA (ribose 5-phosphate isomerase A)
- S100A4 (S100 calcium binding protein A4)
- SART1 (spliceosome associated factor 1, recruiter of U4/U6.U5 tri-snRNP)
- SCGB3A1 (secretoglobin family 3A member 1)
- SDHC (succinate dehydrogenase complex subunit C)
- SEPTIN8 (septin 8)
- SIPA1 (signal-induced proliferation-associated 1)
- SMIM5 (small integral membrane protein 5)
- SNRNP25 (small nuclear ribonucleoprotein U11/U12 subunit 25)
- SUPT16H (SPT16 homolog, facilitates chromatin remodeling subunit)
- SWAP70 (switching B cell complex subunit SWAP70)
- SYS1 (SYS1 golgi trafficking protein)
- TMEM205 (transmembrane protein 205)
- TP53I11 (tumor protein p53 inducible protein 11)
- TPP1 (tripeptidyl peptidase 1)
- TRAPPC3 (trafficking protein particle complex subunit 3)
- TRIM22
- TSG101 (tumor susceptibility 101)
- UQCC3 (ubiquinol-cytochrome c reductase complex assembly factor 3)
- VMA22 (vacuolar ATPase assembly factor VMA22)
- WIF1 (WNT inhibitory factor 1)

Genes annotated directly: confidence 3, Aarhus; FAANG (11):
- RPS28 (ribosomal protein S28)
- SERF2 (small EDRK-rich factor 2)
- CFD (complement factor D)
- RPS3A (ribosomal protein S3A)
- RPL26 (ribosomal protein L26)
- RPLP2 (ribosomal protein lateral stalk subunit P2)
- RPL37A (ribosomal protein L37a)
- FAU (FAU ubiquitin like and ribosomal protein S30 fusion)
- RPS29 (ribosomal protein S29)
- RPS20 (ribosomal protein S20)
- RPL11 (ribosomal protein L11)

Genes annotated directly: confidence 2, Array | confidence 0, FAANG (14):
- DBNDD2 (dysbindin domain containing 2)
- GET4 (guided entry of tail-anchored proteins factor 4)
- KLF12 (KLF transcription factor 12)
- LOC100621389-5
- PIK3R1 (phosphoinositide-3-kinase regulatory subunit 1)
- POU2F1 (POU class 2 homeobox 1)
- PTPN14 (protein tyrosine phosphatase non-receptor type 14)
- REV3L (REV3 like, DNA directed polymerase zeta catalytic subunit)
- RPSA (ribosomal protein SA)
- SPRY1 (sprouty RTK signaling antagonist 1)
- TET1 (tet methylcytosine dioxygenase 1)
- TMEM45A (transmembrane protein 45A)
- VEZF1 (vascular endothelial zinc finger 1)
- ZDHHC6 (zinc finger DHHC-type palmitoyltransferase 6)

Genes annotated directly: confidence 1, Array | confidence 2, FAANG (41):
- A0A5G2QSM7_PIG
- APH1A (aph-1 homolog A, gamma-secretase subunit)
- BABAM1 (BRISC and BRCA1 A complex member 1)
- BRD7 (bromodomain containing 7)
- CCT5 (chaperonin containing TCP1 subunit 5)
- CDH16 (cadherin 16)
- CDKN1B (cyclin dependent kinase inhibitor 1B)
- CHMP2A (charged multivesicular body protein 2A)
- CTDSP2 (CTD small phosphatase 2)
- DYNC1LI2 (dynein cytoplasmic 1 light intermediate chain 2)
- ETS2 (ETS proto-oncogene 2, transcription factor)
- FIS1 (fission, mitochondrial 1)
- HMOX1 (heme oxygenase 1)
- HNRNPC (heterogeneous nuclear ribonucleoprotein C)
- HSD11B1 (hydroxysteroid 11-beta dehydrogenase 1)
- HUS1 (HUS1 checkpoint clamp component)
- MRPS15 (mitochondrial ribosomal protein S15)
- ND6 (NADH dehydrogenase subunit 6)
- NDFIP1 (Nedd4 family interacting protein 1)
- NONO (non-POU domain containing octamer binding)
- NR4A1 (nuclear receptor subfamily 4, group A, member 1)
- NTAN1 (N-terminal asparagine amidase)
- PDXK (pyridoxal kinase)
- PPP4R2 (protein phosphatase 4 regulatory subunit 2)
- PSMB3 (proteasome 20S subunit beta 3)
- PSMD7 (proteasome 26S subunit, non-ATPase 7)
- PUF60 (poly(U) binding splicing factor 60)
- S100A6 (S100 calcium binding protein A6)
- SEC11A (SEC11 homolog A, signal peptidase complex subunit)
- SERPINE1 (serpin family E member 1)
- SLIRP (SRA stem-loop interacting RNA binding protein)
- SNW1 (SNW domain containing 1)
- SNX2 (sorting nexin 2)
- SRSF10 (serine and arginine rich splicing factor 10)
- SRSF5 (serine and arginine rich splicing factor 5)
- SYF2 (SYF2 pre-mRNA splicing factor)
- TRIB1 (tribbles pseudokinase 1)
- UBL5 (ubiquitin like 5)
- VAMP3 (vesicle associated membrane protein 3)
- VDAC2 (voltage dependent anion channel 2)
- VPS35 (VPS35 retromer complex component)

Genes annotated directly: confidence 2, Aarhus; Array (26):
SYAP1, SLC25A5, USP9X, CHRDL1, IGBP1, ACSL4, TSC22D3, MSL3, RBMX, GPC3, PGK1, GPM6B, HUWE1, LOC100624648, MAOA, OTUD5, PDHA1, MAGT1, CETN2, UBA1, BGN, IDS, SAT1, PLP2, STAG2,
RPS4X

Genes annotated directly: confidence 2, Aarhus | confidence 1, Array (38):
- ITM2A (integral membrane protein 2A)
- IL13RA1 (interleukin 13 receptor subunit alpha 1)
- RPS6KA3 (ribosomal protein S6 kinase A3)
- TIMP1 (TIMP metallopeptidase inhibitor 1)
- ZNF75D (zinc finger protein 75D)
- NAA10 (N-alpha-acetyltransferase 10, NatA catalytic subunit)
- F1RXG7_PIG
- DYNLT3 (dynein light chain Tctex-type 3)
- LOC100624149 (eukaryotic translation initiation factor 2 subunit 3)
- PGRMC1 (progesterone receptor membrane component 1)
- MECP2 (methyl-CpG binding protein 2)
- ELL (elongation factor for RNA polymerase II)
- FUNDC2 (FUN14 domain containing 2)
- ARMCX3 (armadillo repeat containing X-linked 3)
- OGT (O-linked N-acetylglucosamine (GlcNAc) transferase)
- RBM10 (RNA binding motif protein 10)
- IDH3G (isocitrate dehydrogenase (NAD(+)) 3 non-catalytic subunit gamma)
- CDK16 (cyclin dependent kinase 16)
- DDX3X (DEAD-box helicase 3 X-linked)
- ESM1 (endothelial cell specific molecule 1)
- LOC100518170
- ATP6AP2 (ATPase H+ transporting accessory protein 2)
- FOXO4 (forkhead box O4)
- SMC1A (structural maintenance of chromosomes 1A)
- CFP (complement factor properdin)
- VBP1 (VHL binding protein 1)
- FMR1 (Fragile X messenger ribonucleoprotein 1)
- ACOT9 (acyl-CoA thioesterase 9)
- XIAP (X-linked inhibitor of apoptosis)
- EIF1AY (eukaryotic translation initiation factor 1A, Y-linked)
- SH3KBP1 (SH3 domain containing kinase binding protein 1)
- HSD17B10 (hydroxysteroid 17-beta dehydrogenase 10)
- MORF4L2 (mortality factor 4 like 2)
- FUNDC1 (FUN14 domain containing 1)
- MAGED1 (MAGE family member D1)
- RBBP7 (RB binding protein 7, chromatin remodeling factor)
- ARAF (A-Raf proto-oncogene, serine/threonine kinase)
- IL2RG (interleukin 2 receptor subunit gamma)

Genes annotated directly: confidence 1, Aarhus | confidence 2, Array (19):
- TMEM47 (transmembrane protein 47)
- THOC2 (THO complex subunit 2)
- ABCB7 (ATP binding cassette subfamily B member 7)
- ATRX (ATRX chromatin remodeler)
- I3LBH4_PIG
- ANOS1-2
- ATG4A (autophagy related 4A cysteine peptidase)
- UBAP2L (ubiquitin associated protein 2 like)
- ZMYM3 (zinc finger MYM-type containing 3)
- PRRG1 (proline rich and Gla domain 1)
- WDR86 (WD repeat domain 86)
- MBNL3 (muscleblind like splicing regulator 3)
- GRIA3 (glutamate ionotropic receptor AMPA type subunit 3)
- LOC100739719
- DIAPH2 (diaphanous related formin 2)
- TAF9B (TATA-box binding protein associated factor 9b)
- ARHGEF9 (Cdc42 guanine nucleotide exchange factor 9)
- MED12 (mediator complex subunit 12)
- SLC31A1 (solute carrier family 31 member 1)

Genes annotated directly: confidence 3, Array; FAANG (10):
ND1, ND5, PTMA, COX2, ND4, COX3, ATP6, ND2, CYTB, COX1

Genes annotated directly: confidence 2, Array | confidence 3, FAANG (4):
- RACK1 (receptor for activated C kinase 1)
- ATP8 (ATP synthase F0 subunit 8)
- ND3 (NADH dehydrogenase subunit 3)
- ND4L (NADH dehydrogenase subunit 4L)

Genes annotated directly: confidence 2, Array; FAANG (20):
AKR1A1, ANG, ARL6IP1, BSG, CAPN2, CSTB, EIF6, MEAF6, PHYH, PNRC2, PSMB1, RB1CC1, RBL2, SERPINB9, SERPINF1, ST6GAL1, STAT1, THRAP3, TNFRSF1B, TRA2B

Genes annotated directly: confidence 2, FAANG (24):
- A0A287BQU9_PIG
- ADA2 (adenosine deaminase 2)
- ADCY7 (adenylate cyclase 7)
- CDH1 (cadherin 1)
- DHX9 (DExH-box helicase 9)
- FNTA (farnesyltransferase, CAAX box, subunit alpha)
- GJA4 (gap junction protein alpha 4)
- GPRC5A (G protein-coupled receptor class C group 5 member A)
- GTF2F2 (general transcription factor IIF subunit 2)
- HERPUD1 (homocysteine inducible ER protein with ubiquitin like domain 1)
- LOC102164641 (zDHHC palmitoyltransferase 4)
- NDRG2 (NDRG family member 2)
- ODC1 (ornithine decarboxylase 1)
- PROS1 (protein S)
- PTMS (parathymosin)
- RRAD (RRAD, Ras related glycolysis inhibitor and calcium channel regulator)
- RSRP1 (arginine and serine rich protein 1)
- S1PR1 (sphingosine-1-phosphate receptor 1)
- SULT1A3 (sulfotransferase family 1A member 3)
- TMEM50A (transmembrane protein 50A)
- TOMM6 (translocase of outer mitochondrial membrane 6)
- UBE2V2 (ubiquitin conjugating enzyme E2 V2)
- WASHC3 (WASH complex subunit 3)
- YPEL3 (yippee like 3)

Genes annotated directly: confidence 0, Array | confidence 2, FAANG (9):
ANAPC11 CDC34 EML2 ING1 LOC110258323 LSM2 NDUFB4 RNF114 ZGPAT

Genes annotated directly: confidence 2, Aarhus | confidence 3, Array (4):
- VSIG4 (V-set and immunoglobulin domain containing 4)
- LAMP2 (lysosomal associated membrane protein 2)
- MSN (moesin)
- CYBB (cytochrome b-245 beta chain)

Genes annotated directly: confidence 3, Aarhus; FAANG | confidence 0, Array (5):
- FTH1 (ferritin heavy chain 1)
- RPL17-C18orf32
- RPL22 (ribosomal protein L22)
- RPL3 (ribosomal protein L3)
- RPS27A (ribosomal protein S27a)

Identifier: BTO:0000763
Parent terms: is a respiratory system
